Cell type: Erythroid cell, Lacrimal gland
Species: Mus musculus
Database: CellMarker 2.0
Cell Ontology: CL:0000232
Papers: Defining epithelial cell dynamics and lineage relationships in the developing lacrimal gland. Development (Cambridge, England) 2017 (PMID 28576768)
Tissue: Lacrimal gland
Condition: normal

Marker genes (5):
- Alas2 (aminolevulinic acid synthase 2, erythroid): single-cell sequencing (PMID 28576768)
- Bpgm (2,3-bisphosphoglycerate mutase): single-cell sequencing (PMID 28576768)
- Hba-a2 (hemoglobin alpha, adult chain 2): single-cell sequencing (PMID 28576768)
- Mkrn1 (makorin, ring finger protein, 1): single-cell sequencing (PMID 28576768)
- Snca (synuclein, alpha): single-cell sequencing (PMID 28576768)
